urokinase plasminogen activator signaling pathway (GO:0038195)
Homo sapiens, miEAA, GO Annotations indirect mature

microRNAs (13):
hsa-miR-146a-5p, hsa-miR-155-5p, hsa-miR-16-5p, hsa-miR-192-5p, hsa-miR-193a-3p, hsa-miR-193b-3p, hsa-miR-19a-3p, hsa-miR-19b-3p, hsa-miR-204-5p, hsa-miR-215-5p, hsa-miR-23b-3p, hsa-miR-335-5p, hsa-miR-622
